Organism: Saccharomyces cerevisiae
Source: ChIP-Atlas target genes
Method: ChIP-seq peaks within 1 kb of the transcription start site, averaged over public experiments; at most 1,000 genes are listed

Genes ranked by mean peak score (219):
YLR162W, YLR161W, YLR159W, YLR156W, RRT15, YER138W-A, UFO1, RPM2, YOR192C-B, YDR034C-D, YDR034C-C, ECM11, YML054C-A, DCD1, CRP1, YPR158W-A, YOR142W-A, YOL103W-A, YMR051C, YML045W-A, YGR161C-C, YGR038C-A, YER159C-A, YDR316W-A, YDR098C-A,
YBR012W-A, MET17, HRI1, YLR159C-A, YLR157C-C, YLR156C-A, YLR154C-H, HIT1, YLR256W-A, YMR247W-A, RKR1, RHB1, YIL060W, SNP1, YMR050C, YGR161C-D, YOR142W-B, YBR012W-B, YOR192C-C, YDR261C-D, YML040W, YLR227W-A, YJR026W, SDH9, YDR261C-C,
GLC7, YER160C, YPR158W-B, YPL257W-A, YLR157C-A, YER137C-A, YDR365W-A, YPR137C-A, YJR028W, YAR010C, YGR027W-A, YPR158C-C, YJR029W, YGR027W-B, YGR038C-B, YPR137C-B, YDR365W-B, YPL257W-B, YLR157C-B, YJR027W, YER138C, YHR214C-C, YHR214C-B, YLR227W-B, YDR098C-B,
YML045W, YDR316W-B, YOL103W-B, YML039W, YPR158C-D, GCD6, YNL054W-A, YDR262W, YLR035C-A, LEU2, NDJ1, CRM1, CTR3, ESF1, YCL021W-A, YLR410W-B, YGR161W-B, YFL002W-A, YCL019W, VPS71, YLR410W-A, YDR261W-A, YDR210W-A, YOR192C-A, YDR210W-B,
IMD2, YGR161W-A, YFL002W-B, YCL020W, MSH4, CPP2, GDH1, YAR009C, SKS1, RMI1, YPR203W, YHR218W, YHL049C, YFL065C, YER189W, YBL111C, SDH1, AVT3, PEX27, YKR041W, TPO1, YNL284C-B, YNL284C-A, YDR261W-B, JEN1,
ACH1, YNL054W-B, POR1, STL1, CIT1, NUM1, KGD2, YFL068W, YER190C-B, DMO1, JHD2, ATP2, YML119W, UIP3, NDI1, YLR154C-G, YPR063C, ROX1, YFL067W, PMU1, PGM2, PGM1, YRF1-4, YLR464W, YEL076C-A,
YEL076C, YEL075C, YGR109W-B, YGR109W-A, PYC1, PRM7, BSC1, YML133C, YLL066C, COX4, ATP3, YML053C, ATP17, VHR1, RGI2, AGX1, YPR202W, YFL064C, YHL050C, YIL082W-A, CAB2, SPO24, CLB6, SNU56, AMD2,
YFL066C, AIT1, INH1, YBL029C-A, PET9, AAC3, AAC1, COX8, YJR056C, QCR7, APA2, GCN4, YHB1, PGK1, ADP1, COX7, YLL067C, YRF1-8, YRF1-7, YRF1-6, YRF1-5, YRF1-3, YRF1-2, YRF1-1, YHR219W,
CBC2, TDA9, ATP18, YLR462W, YJL225C, YIL177C, YHR050W-A, COX6, TAR1, ALD6, YEL077C, QCR9, PRM8, ERV14, YGR122W, YGR121W-A, MEP1, YGL007C-A, PMA1

Factor: HAP4 (transcription factor HAP4)
